# regulation of postsynaptic dense core vesicle exocytosis

Organism: Gallus gallus
Source: Gene Ontology annotations
Aspect: biological process
Evidence codes: IEA electronic annotation

Any process that modulates the frequency, rate or extent of postsynaptic dense core vesicle exocytosis.

Genes annotated directly (1):
- SYT4 (synaptotagmin 4): involved in, IEA

Identifier: GO:0150044
Parent terms: is a regulation of dense core granule exocytosis
Regulates: regulates postsynaptic dense core vesicle exocytosis
